Gene group: Interleukins (IL)
Species: Homo sapiens
Database: HGNC gene groups
Description: Interleukins are a group of cytokines (secreted proteins and signaling molecules ) that were first seen to be expressed by white blood cells ( leukocytes ).   The function of the immune system depends in a large part on interleukins, and rare deficiencies of a number of them have been described, all featuring autoimmune diseases or immune deficiency. The majority of interleukins are synthesized by helper CD4 T lymphocytes, as well as through monocytes, macrophages, and endothelial cells. They promote the development and differentiation of T and B lymphocytes, and hematopoietic cells.  Interleukin receptors on astrocytes in the hippocampus are also known to be involved in the development of spatial memories in mice.
Identifier: HGNC group 601
Parent terms: subgroup of Cytokines

Members (43):
IL22, IL6, IL2, IL7, IL4, IL17D, CXCL8, IL3, IL33, IL17A, IL23A, IL37, IL36A, IL15, IL24, IL26, IL36B, IL34, IL18, IL9, IL16, IL17F, IL32, IL21, IL12A,
IL12B, IL5, IL1B, IL38, IL31, IL19, IL25, IL1A, IL13, IL10, IL17C, IL1RN, IL27, IL11, IL20, IL36RN, IL17B, IL36G
